Organism: Homo sapiens
Source: Enrichr library Rummagene signatures
Set type: gene sets mined from supplementary tables of open-access papers
Resource: https://rummagene.com/

Labelled down (76):
ACVR1, ACVR1B, ACVR1C, ACVR2A, ACVR2B, AKT3, APC, APC2, APPL2, BCL9, BTRC, CD44, CDH1, CDH5, CDKN2A, CREBBP, CSNK1D, CSNK1G1, CSNK2A1, CSNK2A3, CTNNB1, DKK2, DKKL1, DVL2, DVL3,
EP300, FZD3, FZD4, FZD7, FZD9, GNAO1, GSK3B, HNF1A, KREMEN1, LRP1, LRP6, MAP3K7, MARK2, MDM2, NLK, NR5A2, PIN1, PPARD, PPP2CB, PPP2R2A, PPP2R2C, PPP2R5B, PPP2R5C, PTPA, RARA,
RARG, RUVBL2, SFRP1, SFRP2, SFRP4, SFRP5, SMO, SOX1, SOX11, SOX12, SOX13, SOX7, SOX8, SRC, TAB1, TCF3, TCF4, TCF7L1, TGFBR1, TGFBR2, TGFBR3, TP53, WNT16, WNT3A, WNT6,
WNT7B

Gene set: PMC5314349-srep42899-s1.xls-7 Down miRNAs 148 genes-Wnt -Β Catenin Signaling 75
Study: PMC5314349
